Organism: Homo sapiens
Source: MSigDB 2026.2.Hs, GO biological process

Members (8):
- DRD2 (dopamine receptor D2)
- GRP (gastrin releasing peptide)
- GRPR (gastrin releasing peptide receptor)
- MEF2C (myocyte enhancer factor 2C)
- NPAS2 (neuronal PAS domain protein 2)
- PENK (proenkephalin)
- PRKAR1B (protein kinase cAMP-dependent type I regulatory subunit beta)
- UCN (urocortin)

Set: GOBP_POSITIVE_REGULATION_OF_FEAR_RESPONSE
positive regulation of fear response
Exact source: GO:1903367
